Organism: Homo sapiens
Source: DisGeNET, all sources
Class: Congenital Abnormality

Score 0.1 to 0.3 (111):
- GATA6 (GATA binding protein 6)
- MYL2 (myosin light chain 2)
- REN (renin)
- ITGA8 (integrin subunit alpha 8)
- ZFPM2 (zinc finger protein, FOG family member 2)
- ACTA1 (actin alpha 1, skeletal muscle)
- AGT (angiotensinogen)
- AGTR1 (angiotensin II receptor type 1)
- ATP5F1A (ATP synthase F1 subunit alpha)
- MYRF (myelin regulatory factor)
- TMEM258 (transmembrane protein 258)
- CHRNA1 (cholinergic receptor nicotinic alpha 1 subunit)
- CHRND (cholinergic receptor nicotinic delta subunit)
- CHRNG (cholinergic receptor nicotinic gamma subunit)
- COL2A1 (collagen type II alpha 1 chain)
- ACE (angiotensin I converting enzyme)
- DHCR7 (7-dehydrocholesterol reductase)
- SLC26A2 (solute carrier family 26 member 2)
- ETFA (electron transfer flavoprotein subunit alpha)
- ETFB (electron transfer flavoprotein subunit beta)
- ETFDH (electron transfer flavoprotein dehydrogenase)
- FANCB (FA complementation group B)
- FLNA (filamin A)
- FLNB (filamin B)
- GLE1 (GLE1 RNA export mediator)
- GLI3 (GLI family zinc finger 3)
- HSPG2 (heparan sulfate proteoglycan 2)
- ITGA7 (integrin subunit alpha 7)
- LBR (lamin B receptor)
- LIFR (LIF receptor subunit alpha)
- LMNA (lamin A/C)
- MUSK (muscle associated receptor tyrosine kinase)
- MYH3 (myosin heavy chain 3)
- MYOD1 (myogenic differentiation 1)
- NEB (nebulin)
- NEK1 (NIMA related kinase 1)
- NOTCH2 (notch receptor 2)
- NUP88 (nucleoporin 88)
- PEX1 (peroxisomal biogenesis factor 1)
- PKHD1 (PKHD1 ciliary IPT domain containing fibrocystin/polyductin)
- PTH1R (parathyroid hormone 1 receptor)
- RAPSN (receptor associated protein of the synapse)
- RARB (retinoic acid receptor beta)
- RET (ret proto-oncogene)
- RYR1 (ryanodine receptor 1)
- TPM2 (tropomyosin 2)
- TPM3 (tropomyosin 3)
- WNT3 (Wnt family member 3)
- MKKS (MKKS centrosomal shuttling protein)
- RBM10 (RNA binding motif protein 10)
- CDC45 (cell division cycle 45)
- LTBP4 (latent transforming growth factor beta binding protein 4)
- TP63 (tumor protein p63)
- HACD1 (3-hydroxyacyl-CoA dehydratase 1)
- TRIP4 (thyroid hormone receptor interactor 4)
- TMEM94 (transmembrane protein 94)
- KIAA0586 (KIAA0586)
- COQ7 (coenzyme Q7, hydroxylase)
- ZMPSTE24 (zinc metallopeptidase STE24)
- KLHL41 (kelch like family member 41)
- SPECC1L (sperm antigen with calponin homology and coiled-coil domains 1 like)
- GRIP1 (glutamate receptor interacting protein 1)
- KAT6B (lysine acetyltransferase 6B)
- PIGN (phosphatidylinositol glycan anchor biosynthesis class N)
- NIPBL (NIPBL cohesin loading factor)
- SETBP1 (SET binding protein 1)
- TCTN3 (tectonic family member 3)
- PHGDH (phosphoglycerate dehydrogenase)
- FGF20 (fibroblast growth factor 20)
- NPHP3 (nephrocystin 3)
- INVS (inversin)
- INTU (inturned planar cell polarity protein)
- IFT81 (intraflagellar transport 81)
- SLC25A24 (solute carrier family 25 member 24)
- PSAT1 (phosphoserine aminotransferase 1)
- DONSON (DNA replication fork stabilization factor DONSON)
- ASCC1 (activating signal cointegrator 1 complex subunit 1)
- MAP3K20 (mitogen-activated protein kinase kinase kinase 20)
- WNT4 (Wnt family member 4)
- MKS1 (MKS transition zone complex subunit 1)
- DYNC2I1 (dynein 2 intermediate chain 1)
- CEP55 (centrosomal protein 55)
- MCTP2 (multiple C2 and transmembrane domain containing 2)
- LMOD3 (leiomodin 3)
- FAM20C (FAM20C golgi associated secretory pathway kinase)
- SELENON (selenoprotein N)
- ADGRG6 (adhesion G protein-coupled receptor G6)
- AARS2 (alanyl-tRNA synthetase 2, mitochondrial)
- WDR35 (WD repeat domain 35)
- CC2D2A (coiled-coil and C2 domain containing 2A)
- IFT80 (intraflagellar transport 80)
- PIEZO2 (piezo type mechanosensitive ion channel component 2)
- STRA6 (signaling receptor and transporter of retinol STRA6)
- DYNC2H1 (dynein cytoplasmic 2 heavy chain 1)
- ALG9 (ALG9 alpha-1,2-mannosyltransferase)
- GREB1L (GREB1 like retinoic acid receptor coactivator)
- BICC1 (BicC family RNA binding protein 1)
- FRAS1 (Fraser extracellular matrix complex subunit 1)
- FUZ (fuzzy planar cell polarity protein)
- VANGL1 (VANGL planar cell polarity protein 1)
- DYNC2I2 (dynein 2 intermediate chain 2)
- NEK9 (NIMA related kinase 9)
- KLHL40 (kelch like family member 40)
- CEP120 (centrosomal protein 120)
- BMPER (BMP binding endothelial regulator)
- TAPT1 (transmembrane anterior posterior transformation 1)
- NEK8 (NIMA related kinase 8)
- DOK7 (docking protein 7)
- FREM2 (FRAS1 related extracellular matrix 2)
- GLDN (gliomedin)
- TMEM151B (transmembrane protein 151B)

Score below 0.1, mostly text-mined (64):
EGFR, TBX4, EGF, NR3C1, KRAS, NKX2-1, VEGFA, MIR200B, APOE, CCND1, CD44, CDH10, CFL1, CST3, EFNB1, EPO, ERBB4, FGF10, GATA4, GHSR, GSTM1, GSTM2, GSTT1, HMMR, FOXA2,
NDST1, ITGA6, ITGA3, LCN2, LEP, LHCGR, NFIA, NFIB, ROR2, PIK3CA, PIK3CB, PIK3CD, PIK3CG, PKD1, PRKCA, MAPK6, MAPK12, SFTPB, SFTPC, STAT3, TBX2, TBX5, NR2F2, TGFA, TGFB1,
TNF, TTF1, GLIPR1, FSTL1, DICER1, BNC2, NDC1, DISP1, SF3B2, CRB2, MIR130A, MIR27A, TLX1NB, BED

Disease: Congenital hypoplasia of lung
UMLS: C0265783
